# L-serine metabolic process (GO:0006563)

Organism: Caenorhabditis elegans
Source: WormEnrichr library GO Biological Process AutoRIF
Set type: genes linked to the term through PubMed papers that mention both

Genes (81):
zyg-9, mpk-1, mlk-1, elt-2, sek-1, akt-1, mig-15, bub-1, ins-17, dlk-1, daf-8, hlh-30, pkc-2, mel-32, aak-2, smo-1, rpm-1, ins-4, jkk-1, mxl-2, pdk-1, nsy-1, spd-5, gei-17, ctl-3,
raga-1, sir-2.1, sma-6, dyf-18, tpxl-1, pkc-1, fzo-1, crtc-1, flr-4, ins-1, jnk-1, hpo-11, ins-7, daf-16, klp-19, ist-1, pmk-1, daf-4, lrk-1, casy-1, eat-3, npp-11, lab-1, daf-28, sma-2,
mtl-1, arf-6, ham-1, gck-1, ins-18, lig-4, mes-1, daf-15, eat-2, ceh-23, nhr-8, daf-5, lin-45, skn-1, rsks-1, sgk-1, daf-18, cosa-1, dyf-5, nlg-1, daf-2, ins-6, sinh-1, daf-3, pdr-1,
cep-1, pha-4, atf-7, daf-14, nhr-62, rict-1
